ZNF808 (Homo sapiens): relations recorded in curated interaction databases

ZNF808 interacts with ADISSP (BioGRID) [PMID 35831314]; CUL3 (BioGRID) [PMID 35563538]; LUZP1 (BioGRID) [PMID 35831314]; MAP2K5 (BioGRID) [PMID 35831314]; RNF4 (BioGRID) [PMID 29180619]; TRIM28 (BioGRID) [PMID 33961781]; VIRMA (BioGRID) [PMID 29507755]; ZNF22 (IntAct/BioGRID) [PMID 26186194, 28514442, 33961781]; ZNF554 (BioGRID) [PMID 33961781].